Rhinovirus A81 2C
Homo sapiens, Enrichr library Virus-Host PPI P-HIPSTer 2020

Set type: human proteins that interact, or are predicted to interact, with a virus or viral protein
Resource: http://phipster.org/

Genes (23):
PSMC1, YWHAB, STAT1, YWHAZ, YWHAQ, YWHAE, STAT3, TERF2, TK1, ATAD3A, VCP, GRB2, PSMC3, YWHAH, TAP2, ATM, YWHAG, BRCA1, ICAM1, SRC, PSMC4, SFN, TERF1
